18281540-Table1a
Homo sapiens, Harmonizome dataset GeneSigDB Published Gene Signatures

Study: PMID:18281540
Link: http://genesigdb.org/genesigdb/signaturedetail.jsp?signatureId=18281540-Table1a
Set type: PubMedID
Association: gene-PubMedID associations by PubMedID of publication reporting gene signature
Measurement: association by data aggregation

Genes (16):
CSTB, SPAG7, DDIT4, SPARC, FUS, ACAN, PSORS1C1, EIF4B, PSMD6, RAN, GRAMD1C, PRKAG1, TUBB4A, GABBR1, UBFD1, NDFIP2
